Abnormal Pectoral Girdle Bone Morphology MP:0004508
Mus musculus, Enrichr library MGI Mammalian Phenotype Level 4 2024

Set type: genes associated with a phenotype
Resource: http://www.informatics.jax.org/

Genes (9):
- Tbx15 (T-box 15)
- Atp7a (ATPase, copper transporting, alpha polypeptide)
- Hoxb5 (homeobox B5)
- Scube3 (signal peptide, CUB domain, EGF-like 3)
- Lmx1b (LIM homeobox transcription factor 1 beta)
- Alx1 (ALX homeobox 1)
- Cbfb (core binding factor beta)
- Hoxa4 (homeobox A4)
- Pdgfra (platelet derived growth factor receptor, alpha polypeptide)
